Compounds and their targets, Probes & Drugs
Organism: Homo sapiens

tamoxifen: ESR1 (biochemical pActivity 6.21); LOXA (biochemical pActivity 5.17)
PD183108: ESR1 (biochemical pActivity 6.32); ESR2 (biochemical pActivity 7.82)
PD179941: ESR1 (biochemical pActivity 6.32); ESR2 (biochemical pActivity 8.0)
PD183044: ESR1 (biochemical pActivity 6.36); ESR2 (biochemical pActivity 7.36)
PD080757: ESR1 (biochemical pActivity 6.36); ESR2 (biochemical pActivity 7.39)
PD183337: ESR1 (biochemical pActivity 6.41); ESR2 (biochemical pActivity 7.16)
PD179947: ESR1 (biochemical pActivity 6.41); ESR2 (biochemical pActivity 7.96)
Bisphenol C: ESR1 (biochemical pActivity 6.4; cellular pActivity 5.89)
PD182744: ESR1 (biochemical pActivity 6.55); ESR2 (biochemical pActivity 7.77)
PD183191: ESR1 (biochemical pActivity 6.67); ESR2 (biochemical pActivity 6.85)
PD182741: ESR1 (biochemical pActivity 6.76); ESR2 (biochemical pActivity 7.57)
PD183344: ESR1 (biochemical pActivity 6.81); ESR2 (biochemical pActivity 7.54)
PD183225: ESR1 (biochemical pActivity 6.85); ESR2 (biochemical pActivity 7.23)
PD006553: ESR1 (biochemical pActivity 6.8; cellular pActivity 6.95); ESR2 (biochemical pActivity 7.82; cellular pActivity 8.22)
PD182909: ESR1 (biochemical pActivity 7.0); ESR2 (biochemical pActivity 8.49)
SLU-PP-332: ESR1 (biochemical pActivity 7.01; cellular pActivity 7.01); ESR2 (biochemical pActivity 6.64; cellular pActivity 6.64); ESRRG (biochemical pActivity 6.37; cellular pActivity 5.7)
PD006058: ESR1 (biochemical pActivity 7.02); ESR2 (inhibitor; biochemical pActivity 8.3)
PD182715: ESR1 (biochemical pActivity 7.04); ESR2 (biochemical pActivity 8.3)
ORMELOXIFENE: ESR1 (biochemical pActivity 7.14); ESR2 (biochemical pActivity 7.14)
estrone: ESR1 (biochemical pActivity 7.16); ESR2 (biochemical pActivity 7.55)
PD080923: ESR1 (biochemical pActivity 7.16; cellular pActivity 7.33); PGR (cellular pActivity 7.31)
JNJ-19398990: ESR1 (biochemical pActivity 7.19; cellular pActivity 5.76)
Furan ethyl antagonist: ESR1 (biochemical pActivity 7.22); ESR2 (biochemical pActivity 7.7)
PD080750: ESR1 (biochemical pActivity 7.38); ESR2 (biochemical pActivity 5.6)
PD182742: ESR1 (biochemical pActivity 7.4); ESR2 (biochemical pActivity 8.0)
FERUTININ: ESR1 (biochemical pActivity 7.48)
PD081971: ESR1 (biochemical pActivity 7.51); ESR2 (biochemical pActivity 5.25)
PD183294: ESR1 (biochemical pActivity 7.52); ESR2 (biochemical pActivity 8.64)
PD082041: ESR1 (biochemical pActivity 7.54; cellular pActivity 9.07); PGR (cellular pActivity 8.46)
PD084453: ESR1 (biochemical pActivity 7.56); ESR2 (biochemical pActivity 6.14)
PD182683: ESR1 (biochemical pActivity 7.57); ESR2 (biochemical pActivity 8.55)
PD182693: ESR1 (biochemical pActivity 7.62); ESR2 (biochemical pActivity 8.7)
PD155476: ESR1 (biochemical pActivity 7.65; cellular pActivity 8.38); CRBN (cellular pActivity 9.1)
PD183304: ESR1 (biochemical pActivity 7.66); ESR2 (biochemical pActivity 8.8)
PD081883: ESR1 (biochemical pActivity 7.72); ESR2 (biochemical pActivity 5.38)
NNC45-0781: ESR1 (biochemical pActivity 7.72); ESR2 (biochemical pActivity 7.72)
PD081705: ESR1 (biochemical pActivity 7.75); ESR2 (biochemical pActivity 6.58)
PD083240: ESR1 (biochemical pActivity 7.8); ESR2 (biochemical pActivity 6.56)
PD080911: ESR1 (biochemical pActivity 7.82); ESR2 (biochemical pActivity 6.23)
PD128654: ESR1 (biochemical pActivity 7.82; cellular pActivity 6.88)
